hsa-miR-184
Homo sapiens, DIANA-TarBase v9

Targets supported by HITS-CLIP (391):
ABAT, ABCC5, ABCF2, ABHD4, ACACA, ACSF2, ADAM23, ADCY6, ADNP2, ADSS2, AGAP1, AGO2, AKAP1, AMBRA1, AMMECR1L, AMPD2, ANKRD39, ANKRD52, AP2M1, APBB2, APPBP2, AQP4, ARHGAP31, ARID1B, ARL8B,
ARPC4, ARPC4-TTLL3, ASAP1, ASIC1, ATF2, ATF6B, ATP13A2, ATP1A1, ATP1A3, ATXN2L, AUP1, BABAM1, BANP, BCL2L1, BCL6, BCL9L, BHLHE40, BIVM, BIVM-ERCC5, BLTP1, BPTF, BRINP1, BSN, C22orf39, C6orf132,
C6orf62, CADM4, CALM1, CAMK1D, CAMK2G, CAND1, CBX2, CCDC88A, CCKBR, CCND1, CCNI, CDH18, CDK12, CDYL, CEBPZ, CEMIP2, CHD2, CHST3, CHTF8, CIT, CLSTN2, CPLX2, CPOX, CRY2, CSTPP1,
CUEDC2, DAPK1, DBNDD2, DCP1B, DDB1, DDX3X, DENND4B, DERPC, DGKB, DHCR24, DIAPH1, DICER1, DNAJC14, DPYD, DSG1, DTL, DTNA, DYNC1H1, ECE2, EDIL3, EEF1AKMT4-ECE2, EIF1, EIF2B3, ELF1, ENSG00000203546,
ENSG00000249773, ENSG00000255639, ENSG00000256646, ENSG00000257390, ENSG00000258830, ENSG00000260371, ENSG00000260836, ENSG00000269307, ENSG00000272916, ENSG00000272921, ENSG00000285505, ENSG00000285942, EP300, EPRS1, ERBB4, ESR1, ETS2, EVL, EXOSC9, EYA3, F8, FAM193B, FAM199X, FARSA, FBXL16,
FBXO28, FGD4, FGF13, FHIP1B, FIBP, FLAD1, FOXM1, GABRB1, GAPVD1, GATA3, GET1, GLCCI1, GNB1, GOLPH3, GPN3, GPR26, GPRASP1, GRB2, GREB1, GRIN2A, GRIN2B, GRM1, GSK3A, GSPT1, GTF3C1,
H3C11, HEATR5A, HERC2, HIPK1, HIRA, HLTF, HSD17B8, HTT, HUWE1, IFT172, INPP5F, INTS1, INTS14, IPO7, IQSEC1, IQSEC2, IRF2BP2, JAG1, KAT6A, KCTD16, KDM4A, KDM6A, KIAA2013, KIF13A, KIF3B,
KLC2, KLF12, KPNA4, KPNB1, LARP4B, LBR, LDLR, LGALSL, LIMK1, LMBRD2, LRFN5, LRRC4C, LRRC57, LSM14A, LTA4H, MAN1A2, MANEA, MAP1A, MAP1LC3B, MAPK6, MED28, MFSD6, MGA, MKRN2, MRPS17,
MRPS22, MT-ND5, MTF1, MTHFD1, MYC, MYT1L, NARS2, NCAPD3, NCBP3, NCOA1, NCOR1, NCOR2, NDN, NDRG1, NDUFA9, NEMP1, NIPSNAP1, NKRF, NOP9, NPM1, NPTX1, NRN1, NSD1, NUP188, NXF1,
NYAP2, OGT, ORC5, OSBPL11, P4HB, PABPC3, PACS1, PADI2, PAFAH1B1, PALM2AKAP2, PAQR8, PCBP1, PCBP2, PCM1, PCNX1, PCNX3, PDHA1, PDS5A, PELP1, PFKM, PHC3, PHYHIPL, PINX1, PITPNC1, PLEKHB1,
PLN, PLP1, PLP2, POLR1A, PPIB, PPIG, PPP1R3F, PPP2R5C, PPT2, PRKCI, PRKCSH, PRMT5, PRPF8, PRR12, PRXL2A, PSMA2, PSMA4, PSMC5, PTAR1, PTPN13, PTPRB, PTPRK, PUS7, PWWP2A, QKI,
R3HDM2, RAB2A, RABL3, RALGAPB, RASSF8, RBBP7, RBM33, RC3H2, RER1, RFC1, RNF214, RNF26, RPRD2, RPS17, RPTOR, RSBN1L, RTN3, RTTN, SAMD1, SBNO2, SCAMP3, SCN1A, SCN3A, SCOC, SCYL2,
SENP6, SEPTIN3, SERINC5, SF1, SHANK3, SIK1, SKI, SLAIN2, SLC38A2, SLC7A5, SLC7A6, SMARCA1, SMARCA2, SMARCD2, SMG7, SNRNP200, SOCS4, SOX7, SPAG9, SPIN1, SRC, SRD5A1, SRGAP1, SRPK2, SRRM2,
STAM, STEAP3, STK26, STT3A, SUZ12, SV2B, SYS1-DBNDD2, TAF10, TAF9B, TASOR2, TET3, THBS2, THOC2, TM9SF4, TMED8, TMEM209, TMEM9, TMSB4X, TMTC4, TNRC6B, TNRC6C, TNS2, TNXB, TOB2, TOMM70,
TOP2B, TRAF6, TRAPPC1, TRPC4AP, TRRAP, TSC2, TUBB, TULP4, TXNL1, UBAP2, UBE4A, UBQLN1, UGCG, UNC13A, USP14, USP33, VAPB, VASN, VMA12, VMP1, VPS13A, VTI1B, WASL, WNK1, XPO5,
XPO6, XPOT, YWHAE, YWHAG, ZBTB11, ZBTB20, ZBTB24, ZCCHC12, ZDHHC17, ZMIZ1, ZNF236, ZNF275, ZNF292, ZNF362, ZNF711, ZWILCH

Targets supported by qCLASH (1):
MT-CO1
